HAPSTR1 (Homo sapiens): relations recorded in curated interaction databases

HAPSTR1 interacts with ACAP2 (BioGRID) [PMID 35776542]; ADD1 (BioGRID) [PMID 35776542]; AHSA1 (BioGRID) [PMID 33660365]; AKAP8L (BioGRID) [PMID 33660365]; ANKFY1 (BioGRID) [PMID 35776542]; AP1B1 (BioGRID) [PMID 35776542]; ARGLU1 (BioGRID) [PMID 33660365]; ATIC (BioGRID) [PMID 35776542]; ATP5F1A (BioGRID) [PMID 33660365]; ATP5F1B (BioGRID) [PMID 33660365]; ATP5F1C (BioGRID) [PMID 33660365]; AUTS2 (BioGRID) [PMID 33660365]; BAG6 (BioGRID) [PMID 35776542]; BSG (BioGRID) [PMID 35776542]; CAMSAP3 (BioGRID) [PMID 35776542]; CAND1 (BioGRID) [PMID 35776542]; CAP1 (BioGRID) [PMID 35776542]; CBR1 (BioGRID) [PMID 33660365]; CCT2 (BioGRID) [PMID 35776542]; CCT3 (BioGRID) [PMID 35776542]; CCT4 (BioGRID) [PMID 35776542]; CCT5 (BioGRID) [PMID 35776542]; CCT6A (BioGRID) [PMID 35776542]; CCT7 (BioGRID) [PMID 35776542]; CCT8 (BioGRID) [PMID 35776542].
HAPSTR1 interacts with CHCHD3 (BioGRID) [PMID 33660365]; CHERP (BioGRID) [PMID 35776542]; CKAP5 (BioGRID) [PMID 35776542]; CLASP2 (BioGRID) [PMID 35776542]; CPSF6 (BioGRID) [PMID 35776542]; CSE1L (BioGRID) [PMID 35776542]; CUL4B (BioGRID) [PMID 35776542]; DBN1 (BioGRID) [PMID 35776542]; DCTN1 (BioGRID) [PMID 35776542]; DCTN2 (BioGRID) [PMID 35776542]; DLAT (BioGRID) [PMID 35776542]; DNAJA1 (BioGRID) [PMID 35776542]; EIF3E (BioGRID) [PMID 35776542]; EIF3L (BioGRID) [PMID 35776542]; ELAVL1 (BioGRID) [PMID 19322201]; FAM111B (BioGRID) [PMID 33660365]; FAM9B (IntAct/BioGRID) [PMID 24722188, 25416956, 31515488]; FDXR (BioGRID) [PMID 33660365]; FH (BioGRID) [PMID 35776542]; GCDH (BioGRID) [PMID 33660365]; GCN1 (BioGRID) [PMID 35776542]; GLS (BioGRID) [PMID 33660365]; GMPS (BioGRID) [PMID 33660365]; GNB1 (BioGRID) [PMID 33660365]; GOLGA3 (BioGRID) [PMID 35776542].
HAPSTR1 interacts with GPI (BioGRID) [PMID 35776542]; GTF2I (BioGRID) [PMID 35776542]; H2BC12L (BioGRID) [PMID 33660365]; HADHA (BioGRID) [PMID 35776542]; HAPSTR2 (BioGRID) [PMID 36631436]; HAX1 (BioGRID) [PMID 33660365]; HELZ (BioGRID) [PMID 33660365]; HLTF (BioGRID) [PMID 33660365]; HNRNPH1 (BioGRID) [PMID 26760575]; HSPA4 (BioGRID) [PMID 35776542]; HSPH1 (BioGRID) [PMID 35776542]; HUWE1 (IntAct/BioGRID) [PMID 25147182, 26496610, 33660365, 35776542]; IGF2BP1 (BioGRID) [PMID 35776542]; IGF2BP3 (BioGRID) [PMID 35776542]; INTS12 (IntAct/BioGRID) [PMID 32296183]; IPO4 (BioGRID) [PMID 35776542]; IPO5 (BioGRID) [PMID 35776542]; IPO7 (BioGRID) [PMID 35776542]; IPO8 (BioGRID) [PMID 35776542]; IVNS1ABP (BioGRID) [PMID 35776542]; KHSRP (BioGRID) [PMID 35776542]; KPNA2 (BioGRID) [PMID 35776542]; KPNA6 (BioGRID) [PMID 35776542]; KPNB1 (BioGRID) [PMID 35776542]; LARP1 (BioGRID) [PMID 35776542].
HAPSTR1 interacts with LIMA1 (BioGRID) [PMID 35776542]; LRPPRC (BioGRID) [PMID 35776542]; LRRC47 (BioGRID) [PMID 35776542]; MAGED2 (BioGRID) [PMID 35776542]; MAP3K7 (BioGRID) [PMID 35776542]; MARCKS (BioGRID) [PMID 35776542]; MARS1 (BioGRID) [PMID 35776542]; MCM3AP (BioGRID) [PMID 33660365]; MCM4 (BioGRID) [PMID 35776542]; MCM7 (BioGRID) [PMID 35776542]; MRPS2 (BioGRID) [PMID 33660365]; MRPS27 (BioGRID) [PMID 35776542]; MT1G (BioGRID) [PMID 33660365]; MTA2 (BioGRID) [PMID 35776542]; MTHFD1L (BioGRID) [PMID 33660365, 35776542]; MYBBP1A (BioGRID) [PMID 35776542]; NAA15 (BioGRID) [PMID 35776542]; NASP (BioGRID) [PMID 35776542]; NEUROG1 (BioGRID) [PMID 33660365]; NUP153 (BioGRID) [PMID 33660365]; NUP214 (BioGRID) [PMID 33660365]; NUP54 (BioGRID) [PMID 33660365]; NUP85 (BioGRID) [PMID 33660365]; NUP93 (BioGRID) [PMID 33660365]; NUP98 (BioGRID) [PMID 33660365].
HAPSTR1 interacts with OBI1 (BioGRID) [PMID 35776542]; OGT (BioGRID) [PMID 35776542]; OPA1 (BioGRID) [PMID 33660365]; OTUD4 (BioGRID) [PMID 35776542]; PARP1 (BioGRID) [PMID 35776542]; PCK2 (BioGRID) [PMID 33660365]; PDCD11 (BioGRID) [PMID 33660365]; PDCD4 (BioGRID) [PMID 35776542]; PDCD6IP (BioGRID) [PMID 35776542]; PFKL (BioGRID) [PMID 33660365]; PFKP (BioGRID) [PMID 33660365]; PHGDH (BioGRID) [PMID 35776542]; PICALM (BioGRID) [PMID 33660365]; PLS3 (BioGRID) [PMID 35776542]; PPP2R1A (BioGRID) [PMID 35776542]; PROSER1 (BioGRID) [PMID 35776542]; PRPF6 (BioGRID) [PMID 35776542]; PRRC2A (BioGRID) [PMID 35776542]; PSMC1 (BioGRID) [PMID 35776542]; PSMC5 (BioGRID) [PMID 35776542]; PSMD1 (BioGRID) [PMID 35776542]; PSMD11 (BioGRID) [PMID 35776542]; PSMD12 (BioGRID) [PMID 35776542]; PSMD13 (BioGRID) [PMID 35776542]; PUM2 (BioGRID) [PMID 33660365].
HAPSTR1 interacts with RAB5C (BioGRID) [PMID 33660365]; RAE1 (BioGRID) [PMID 33660365]; RBM10 (BioGRID) [PMID 35776542]; RERE (BioGRID) [PMID 33660365]; RIF1 (BioGRID) [PMID 35776542]; RING1 (BioGRID) [PMID 33660365]; RIOK1 (BioGRID) [PMID 35776542]; ROCK1 (BioGRID) [PMID 35776542]; RPL37 (BioGRID) [PMID 33660365]; SATB2 (BioGRID) [PMID 33660365]; SF3A1 (BioGRID) [PMID 35776542]; SF3A2 (BioGRID) [PMID 35776542]; SF3A3 (BioGRID) [PMID 35776542]; SF3B4 (BioGRID) [PMID 35776542]; SLC4A1AP (BioGRID) [PMID 35776542]; SMARCD2 (BioGRID) [PMID 33660365]; SMC2 (BioGRID) [PMID 35776542]; SNRNP27 (BioGRID) [PMID 33660365]; SRP68 (BioGRID) [PMID 35776542]; SRRM2 (BioGRID) [PMID 35776542]; SRRT (BioGRID) [PMID 35776542]; SSB (BioGRID) [PMID 35776542]; SUN2 (BioGRID) [PMID 35776542]; SUPT16H (BioGRID) [PMID 33660365]; SURF6 (BioGRID) [PMID 33660365].
HAPSTR1 interacts with TAB1 (BioGRID) [PMID 35776542]; TAF4 (BioGRID) [PMID 35776542]; TCP1 (BioGRID) [PMID 35776542]; TKT (BioGRID) [PMID 33660365]; TLN1 (BioGRID) [PMID 35776542]; TNPO1 (BioGRID) [PMID 35776542]; TPR (BioGRID) [PMID 35776542]; U2AF2 (BioGRID) [PMID 35776542]; U2SURP (BioGRID) [PMID 35776542]; UBA2 (BioGRID) [PMID 33660365]; UBAP2 (BioGRID) [PMID 33660365]; UNK (BioGRID) [PMID 25737280]; USO1 (BioGRID) [PMID 35776542]; USP15 (BioGRID) [PMID 35776542]; USP39 (BioGRID) [PMID 35776542]; USP7 (BioGRID) [PMID 35776542]; VAV1 (BioGRID) [PMID 33660365]; WDR26 (BioGRID) [PMID 35776542]; XPO1 (BioGRID) [PMID 35776542]; XPO5 (BioGRID) [PMID 35776542]; XRCC6 (BioGRID) [PMID 35776542]; YARS1 (BioGRID) [PMID 33660365, 35776542]; YLPM1 (BioGRID) [PMID 33660365]; YTHDF2 (BioGRID) [PMID 33660365]; ZRANB2 (BioGRID) [PMID 35776542].